Organism: Homo sapiens
Source: Enrichr library Virus-Host PPI P-HIPSTer 2020
Set type: human proteins that interact, or are predicted to interact, with a virus or viral protein
Resource: http://phipster.org/

Genes (27):
ADRB2, APP, BAG3, BRCA1, CCR5, CSNK2A1, CTNNB1, ESR1, FN1, GRB2, GSK3B, HSPA4, OPRL1, RPL35, SFN, SPTBN1, SRC, STAT1, STAT3, TTC19, VARS1, YWHAB, YWHAE, YWHAG, YWHAH,
YWHAQ, YWHAZ

Gene list: Yaba monkey tumor virus chemokine receptor-like protein
